Organism: Homo sapiens
Source: Harmonizome dataset HMDB Metabolites of Enzymes
Set type: metabolite
Association: protein-metabolite associations by manual literature curation
Measurement: association by literature curation

Genes (34):
- PNPLA3 (patatin like domain 3, 1-acylglycerol-3-phosphate O-acyltransferase)
- CEL (carboxyl ester lipase)
- CPT1A (carnitine palmitoyltransferase 1A)
- LPL (lipoprotein lipase)
- PNLIP (pancreatic lipase)
- PLB1 (phospholipase B1)
- APOC3 (apolipoprotein C3)
- LIPA (lipase A, lysosomal acid type)
- DGAT2 (diacylglycerol O-acyltransferase 2)
- CD36 (CD36 molecule (CD36 blood group))
- APOB (apolipoprotein B)
- PNLIPRP2 (pancreatic lipase related protein 2 (gene/pseudogene))
- LIPE (lipase E, hormone sensitive type)
- APOA4 (apolipoprotein A4)
- APOA1 (apolipoprotein A1)
- CETP (cholesteryl ester transfer protein)
- LIPG (lipase G, endothelial type)
- CPT2 (carnitine palmitoyltransferase 2)
- CES1 (carboxylesterase 1)
- DGAT1 (diacylglycerol O-acyltransferase 1)
- MOGAT3 (monoacylglycerol O-acyltransferase 3)
- LIPF (lipase F, gastric type)
- PNLIPRP1 (pancreatic lipase related protein 1)
- LIPC (lipase C, hepatic type)
- MTTP (microsomal triglyceride transfer protein)
- SLC27A1 (solute carrier family 27 member 1)
- APOE (apolipoprotein E)
- MOGAT2 (monoacylglycerol O-acyltransferase 2)
- CPT1B (carnitine palmitoyltransferase 1B)
- P4HB (prolyl 4-hydroxylase subunit beta)
- MGLL (monoglyceride lipase)
- APOA5 (apolipoprotein A5)
- PNPLA4 (patatin like domain 4, phospholipase and triacylglycerol lipase)
- MOGAT1 (monoacylglycerol O-acyltransferase 1)

Gene set: TG(20:0/20:5(5Z,8Z,11Z,14Z,17Z)/22:2(13Z,16Z))
Link: http://www.hmdb.ca/metabolites/HMDB46169
